positive regulation of SREBP signaling pathway
Candidozyma auris, Gene Ontology annotations

Any process that activates or increases the frequency, rate or extent of the SREBP signaling pathway.

Identifier: GO:2000640
Synonyms: positive regulation of SREBP-mediated signaling pathway; positive regulation of SREBP-mediated signalling pathway
Parent terms: is a positive regulation of intracellular signal transduction; is a regulation of SREBP signaling pathway
Regulates: positively regulates SREBP signaling pathway
Aspect: biological process
Evidence codes: IEA electronic annotation

Genes annotated directly (1):
- B9J08_003677: acts upstream of or within, IEA
